Relations of Homo sapiens LCTL in MSigDB transcription factor motif sets, through Pathway Commons

LCTL has its expression controlled by JUN; NFE2.